Paracidovorax citrulli: curated Gene Ontology annotations
Source: UniProt-GOA
Evidence codes: EXP inferred from experiment

ammeline aminohydrolase activity (molecular function, GO:0018756)
- triA (Melamine deaminase): enables, EXP PMID:11274097
